response to intra-S DNA damage checkpoint signaling
Candidozyma auris, Gene Ontology annotations

A process that occurs in response to signals generated as a result of intra-S DNA damage checkpoint signaling.

Identifier: GO:0072429
Synonyms: intra-S DNA damage checkpoint effector process; response to signal involved in intra-S DNA damage checkpoint
Parent terms: is a response to DNA damage checkpoint signaling
Aspect: biological process
Evidence codes: IEA electronic annotation

Genes annotated directly (1):
- B9J08_001675: acts upstream of or within, IEA
